Organism: Homo sapiens
Source: DisGeNET, curated associations
Class: Congenital Abnormality

Associated genes (16):
- ZFPM2 (zinc finger protein, FOG family member 2): score 1.00; CTD, GENOMICS_ENGLAND, ORPHANET, UNIPROT; 4 papers
- NKX2-5 (NK2 homeobox 5): score 0.96; CTD, GENOMICS_ENGLAND, ORPHANET, UNIPROT; 4 papers
- JAG1 (jagged canonical Notch ligand 1): score 0.80; CTD, GENOMICS_ENGLAND, ORPHANET, UNIPROT; 3 papers
- GATA4 (GATA binding protein 4): score 0.80; CTD, GENOMICS_ENGLAND, ORPHANET, UNIPROT; 3 papers
- TBX1 (T-box transcription factor 1): score 0.79; CTD, GENOMICS_ENGLAND, ORPHANET; 2 papers
- GATA6 (GATA binding protein 6): score 0.73; CTD, GENOMICS_ENGLAND, ORPHANET, UNIPROT; 2 papers
- GDF1 (growth differentiation factor 1): score 0.71; CTD, GENOMICS_ENGLAND, ORPHANET, UNIPROT; 2 papers
- GJA5 (gap junction protein alpha 5): score 0.62; ORPHANET; 1 papers
- CITED2 (Cbp/p300 interacting transactivator with ED-rich tail 2): score 0.61; ORPHANET; 0 papers
- FLT4 (fms related receptor tyrosine kinase 4): score 0.54; CTD, GENOMICS_ENGLAND; 1 papers
- GATA5 (GATA binding protein 5): score 0.42; ORPHANET; 1 papers
- FOXC2 (forkhead box C2): score 0.40; CTD; 1 papers
- FOXH1 (forkhead box H1): score 0.40; CTD; 1 papers
- NKX2-6 (NK2 homeobox 6): score 0.40; ORPHANET; 1 papers
- HAND2 (heart and neural crest derivatives expressed 2): score 0.31; CTD; 1 papers
- FOXC1 (forkhead box C1): score 0.30; CTD; 1 papers

Disease: Tetralogy of Fallot
UMLS: C0039685
